Tubulins (TUB)
Homo sapiens, HGNC gene groups

Tubulin (tubul- + -in) is one of several members of a small family of globular proteins. The tubulin superfamily includes five distinct families, the alpha-, beta-, gamma-, delta-, and epsilon-tubulins and a sixth family (zeta-tubulin) which is present only in kinetoplastid protozoa. The most common members of the tubulin family are α-tubulin and β-tubulin, the proteins that make up microtubules. Each has a molecular weight of approximately 55,000 Daltons. Microtubules are assembled from dimers of α- and β-tubulin. These subunits are slightly acidic with an isoelectric point between 5.2 and 5.8.

Identifier: HGNC group 778
Child terms with annotated genes: Tubulin alpha family (TUBA) (12); Tubulin beta family (TUBB) (11); Tubulin gamma family (TUBG) (2); Tubulin delta family (TUBD) (1); Tubulin epsilon family (TUBE) (1)

Tubulin alpha family (TUBA) (12):
TUBA3GP TUBA3E LRRC74BNL TUBA4A TUBA8 TUBA1A TUBA4B TUBA1B TUBAL3 TUBA3D TUBA1C TUBA3C

Tubulin beta family (TUBB) (11):
TUBB2B, TUBB7P, TUBB4A, TUBB8B, TUBB2A, TUBB1, TUBB4B, TUBB6, TUBB8, TUBB, TUBB3

Tubulin gamma family (TUBG) (2):
TUBG2, TUBG1

Tubulin delta family (TUBD) (1):
- TUBD1 (tubulin delta 1)

Tubulin epsilon family (TUBE) (1):
- TUBE1 (tubulin epsilon 1)
